# negative regulation of cell migration (GO:0030336)

Organism: Drosophila melanogaster
Source: FlyEnrichr library GO Biological Process GeneRIF
Set type: genes linked to the term through PubMed papers that mention both

Genes (15):
- apt (apontic)
- CYLD (Cylindromatosis)
- Egfr (Epidermal growth factor receptor)
- fz (frizzled)
- hpo (hippo)
- Lis-1 (Lissencephaly-1)
- lov (jim lovell)
- mop (myopic)
- Nos (Nitric oxide synthase)
- Notum (notum)
- Pvr (PDGF- and VEGF-receptor related)
- Rab11 (Rab11)
- Socs36E (Suppressor of cytokine signaling at 36E)
- wg (wingless)
- yki (yorkie)
